Organism: Danio rerio
Source: Gene Ontology annotations
Aspect: cellular component
Evidence codes: IBA biological aspect of ancestor; IEA electronic annotation

Genes annotated directly (4):
- bod1l1 (biorientation of chromosomes in cell division 1 like 1): part of, IBA
- dpy30 (dpy-30 histone methyltransferase complex regulatory subunit): part of, IEA
- setd1a (SET domain containing 1A, histone lysine methyltransferase): part of, IEA
- wdr82 (WD repeat domain 82): part of, IBA

Genes annotated directly: part of, IEA; IBA (4):
- setd1ba (SET domain containing 1B, histone lysine methyltransferase a)
- rbbp5 (retinoblastoma binding protein 5)
- setd1bb (SET domain containing 1B, histone lysine methyltransferase b)
- ash2l (ash2 like, histone lysine methyltransferase complex subunit)

GO term: Set1C/COMPASS complex
A conserved protein complex that catalyzes methylation of histone H3. In Saccharomyces the complex contains Shg1p, Sdc1p, Swd1p, Swd2p, Swd3p, Spp1p, Bre2p, and the trithorax-related Set1p; in mammals it contains the catalytic subunit (SETD1A or SETD1B), WDR5, WDR82, RBBP5, ASH2L/ASH2, CXXC1/CFP1, HCFC1 and DPY30.
Identifier: GO:0048188
Synonyms: COMPASS complex; Set1/COMPASS complex; Set1C
Parent terms: is a histone methyltransferase complex
